PD229955
Homo sapiens, Probes & Drugs

Targets (5):
- RORC (RAR related orphan receptor C): biochemical pActivity 5.15
- MAPK1 (mitogen-activated protein kinase 1): biochemical pActivity 5.55
- L3MBTL1 (L3MBTL histone methyl-lysine binding protein 1): biochemical pActivity 4.4
- FTL (ferritin light chain): biochemical pActivity 4.4
- KMT2A (lysine methyltransferase 2A): biochemical pActivity 5.9
